Organism: Homo sapiens
Source: Gene Ontology annotations
Aspect: biological process
Evidence codes: IEA electronic annotation; IMP mutant phenotype; ISS sequence or structural similarity

Genes annotated directly (4):
- DBN1 (drebrin 1): involved in, ISS
- STX7 (syntaxin 7): involved in, IMP PMID:21438968
- TYROBP (transmembrane immune signaling adaptor TYROBP): involved in, ISS (occurs in brain; has input NTRK2; occurs in brain; has input GRIA2; occurs in brain); IEA
- ZDHHC3 (zDHHC palmitoyltransferase 3): involved in, ISS; IEA

GO term: positive regulation of receptor localization to synapse
Any process that activates or increases the frequency, rate or extent of receptor localization to synapse.
Identifier: GO:1902685
Synonyms: positive regulation of receptor localisation to synapse; up regulation of receptor localisation to synapse; up regulation of receptor localization to synapse; up-regulation of receptor localisation to synapse; up-regulation of receptor localization to synapse; upregulation of receptor localisation to synapse
Parent terms: is a positive regulation of biological process; is a regulation of receptor localization to synapse
Regulates: positively regulates receptor localization to synapse
